Organism: Homo sapiens
Source: DisGeNET, curated associations
Class: Neoplastic Process

Associated genes (6):
- TP53 (tumor protein p53): score 0.36; CGI; 0 papers
- HRAS (HRas proto-oncogene, GTPase): score 0.32; CGI; 0 papers
- POU4F1 (POU class 4 homeobox 1): score 0.31; CTD; 1 papers
- FGFR3 (fibroblast growth factor receptor 3): score 0.30; CGI; 0 papers
- KRAS (KRas proto-oncogene, GTPase): score 0.30; CGI; 0 papers
- MTHFR (methylenetetrahydrofolate reductase): score 0.30; CTD; 1 papers

Disease: Carcinoma in situ of uterine cervix
UMLS: C0851140
